Pyricularia oryzae 70-15: curated Gene Ontology annotations (part 2 of 3)
Source: UniProt-GOA
Evidence codes: EXP inferred from experiment; IC inferred by curator; IDA direct assay; IGC genomic context; IMP mutant phenotype; IPI physical interaction; ISS sequence or structural similarity; NAS non-traceable author statement; ND no data; RCA reviewed computational analysis; TAS traceable author statement

amino acid transport (biological process, GO:0006865)
- MGG_08827: involved in, ISS

anaphase-promoting complex-dependent catabolic process (biological process, GO:0031145)
- STS1: involved in, ISS

appressorium formation (biological process, GO:0075016)
- MGG_03026 (non-specific serine/threonine protein kinase): involved in, IMP PMID:16645096
- ATG8 (Autophagy-related protein 8): involved in, IMP PMID:16645096
- ATG1: involved in, IMP PMID:17416896

appressorium-mediated entry into host (biological process, GO:0120326)
- CUT2: involved in, IMP PMID:17704215

ascospore formation (biological process, GO:0030437)
- VPS35 (Vacuolar protein sorting-associated protein 35): involved in, ISS
- MGG_01311: involved in, ISS

autophagic cell death (biological process, GO:0048102)
- ATG8: involved in, IMP PMID:16645096
- ATG1: involved in, IMP PMID:17416896

biological_process (biological process, GO:0008150)
- MGG_09297 (Enoyl reductase (ER) domain-containing protein): involved in, ND
- MGG_08589 (AB hydrolase-1 domain-containing protein): involved in, ND
- MGG_15901 (C2H2-type domain-containing protein): involved in, ND
- MGG_00220 (alcohol dehydrogenase (NADP(+))): involved in, ND
- MSN2 (C2H2-type transcription factor MSN2): involved in, ND
- MGG_03494 (Aminotransferase): involved in, ND
- MGG_12594: involved in, ND
- MGG_03957: involved in, ND
- MGG_04556 (Enoyl reductase (ER) domain-containing protein): involved in, ND
- MGG_10412 (Allantoinase): involved in, ND
- MGG_13132: involved in, ND
- MGG_08041: involved in, ND

bipolar cell growth (biological process, GO:0042815)
- MGG_02875: involved in, ISS

carbohydrate metabolic process (biological process, GO:0005975)
- MGG_03263 (aldehyde dehydrogenase (NAD(+))): involved in, RCA
- MGG_10038 (beta-glucosidase): involved in, RCA
- MGG_01096 (Glucoamylase): involved in, RCA
- MGG_00077 (Uncharacterized protein): involved in, RCA
- MGG_15671 (UDP-N-acetylglucosamine diphosphorylase): involved in, RCA
- MGG_03880 (alcohol dehydrogenase): involved in, RCA
- MGG_00659 (Rhamnogalacturonase A/B/Epimerase-like pectate lyase domain-containing protein): involved in, RCA
- MGG_02393 (Cutinase): involved in, RCA
- MGG_05785 (Levanase): involved in, RCA
- MGG_09238 (RmlD-like substrate binding domain-containing protein): involved in, RCA
- MGG_01231 (L-arabinitol 4-dehydrogenase): involved in, RCA
- MGG_05908 (Cytochrome P450 52A11): involved in, RCA
- MGG_02813 (Malate synthase): involved in, RCA
- MGG_10494 (Chitobiosyldiphosphodolichol beta-mannosyltransferase): involved in, RCA
- MGG_03041 (Phosphotransferase): involved in, RCA
- MGG_00316 (alpha-L-fucosidase): involved in, RCA
- MGG_00625 (Glucosamine-6-phosphate isomerase): involved in, RCA
- MGG_10400 (Probable glucan endo-1,3-beta-glucosidase eglC): involved in, RCA
- MGG_01876 (GH18 domain-containing protein): involved in, RCA
- MGG_00086 (chitinase): involved in, RCA

cell differentiation (biological process, GO:0030154)
- MGG_00632: involved in, ISS

cell wall glycoprotein biosynthetic process (biological process, GO:0031506)
- MGG_03436 (Uncharacterized protein): involved in, RCA
- MGG_02778 (Cell wall protein): involved in, RCA

cell wall organization (biological process, GO:0071555)
- MGG_07997: involved in, ISS
- MGG_06189 (Uncharacterized protein): involved in, ISS

chitin biosynthetic process (biological process, GO:0006031)
- MGG_03122 (Chitin synthase export chaperone): involved in, ISS

chromatin organization (biological process, GO:0006325)
- MGG_06916: involved in, ISS

chromosome organization (biological process, GO:0051276)
- MGG_01311: involved in, ISS

chromosome segregation (biological process, GO:0007059)
- MGG_12709 (Extragenic suppressor of kinetochore protein 1): involved in, ISS
- STS1: involved in, ISS
- MGG_03735 (DUF155 domain-containing protein): involved in, ISS

co-transcriptional mRNA 3'-end processing, cleavage and polyadenylation pathway (biological process, GO:0180010)
- MGG_06570 (Cleavage and polyadenylation specificity factor subunit 2): involved in, ISS
- MGG_10820 (Symplekin/Pta1 N-terminal domain-containing protein): involved in, ISS

conidium formation (biological process, GO:0048315)
- MGG_08054: involved in, IMP PMID:30610168

conidium germination (biological process, GO:0120164)
- ATG1: involved in, IMP PMID:17416896

conjugation with cellular fusion (biological process, GO:0000747)
- MGG_10200: involved in, ISS

effector-mediated defense to host-produced reactive oxygen species (biological process, GO:0033661)
- MGG_10460 (Uncharacterized protein): involved in, TAS PMID:35430769
- MGG_13133 (AA1-like domain-containing protein): involved in, TAS PMID:35430769

effector-mediated suppression of host pattern-triggered immunity (biological process, GO:0052034)
- MGG_08054: involved in, IMP PMID:30610168

effector-mediated suppression of host pattern-triggered immunity signaling (biological process, GO:0140423)
- MGG_04776 (Uncharacterized protein): involved in, EXP PMID:38519521
- MGG_18041 (AvrPiz-t protein): involved in, EXP PMID:23204406

endocytosis (biological process, GO:0006897)
- MGG_00153: involved in, ISS
- MGG_07913: involved in, ISS
- MGG_04616: involved in, ISS

endoplasmic reticulum organization (biological process, GO:0007029)
- MGG_01311: involved in, ISS

endoplasmic reticulum to Golgi vesicle-mediated transport (biological process, GO:0006888)
- MGG_17698 (Hypercellular protein HypA): involved in, ISS
- MGG_00708 (Trafficking protein particle complex subunit): involved in, ISS
- MGG_03122: involved in, ISS

endoplasmic reticulum unfolded protein response (biological process, GO:0030968)
- GET1 (Protein GET1): involved in, ISS

establishment of cell polarity (biological process, GO:0030010)
- MGG_07310: involved in, ISS
- MGG_02875: involved in, ISS

establishment of protein localization to plasma membrane (biological process, GO:0061951)
- RAM1: involved in, IMP PMID:31250536

establishment of turgor in appressorium (biological process, GO:0075039)
- MGG_01990: involved in, EXP PMID:35055065

establishment or maintenance of actin cytoskeleton polarity (biological process, GO:0030950)
- MGG_07284: involved in, ISS
- MGG_01047: involved in, ISS

establishment or maintenance of cell polarity (biological process, GO:0007163)
- MGG_02875: involved in, ISS

exocytosis (biological process, GO:0006887)
- MGG_02923: involved in, ISS
- MGG_03235 (Uncharacterized protein): involved in, ISS

fermentation (biological process, GO:0006113)
- MGG_01741 (Fermentation associated protein): involved in, ISS

fungal-type cell wall organization (biological process, GO:0031505)
- MGG_07284: involved in, ISS

glycoprotein biosynthetic process (biological process, GO:0009101)
- MGG_17960 (Uncharacterized protein): involved in, RCA
- GET1: involved in, ISS

glycosphingolipid biosynthetic process (biological process, GO:0006688)
- MGG_13744: involved in, ISS

heterochromatin formation (biological process, GO:0031507)
- MGG_01076: involved in, ISS

hyphal growth (biological process, GO:0030448)
- PMK1: involved in, IMP PMID:29567712

induction of conjugation upon nitrogen starvation (biological process, GO:0031142)
- MGG_10200: involved in, ISS
- MGG_00632: involved in, ISS

intracellular calcium ion homeostasis (biological process, GO:0006874)
- MGG_00993: involved in, ISS
- GET1: involved in, ISS

intracellular iron ion homeostasis (biological process, GO:0006879)
- MGG_00993: involved in, ISS
- MGG_06993 (Scaffold protein Nfu/NifU N-terminal domain-containing protein): involved in, ISS

intracellular manganese ion homeostasis (biological process, GO:0030026)
- MGG_00993: involved in, ISS

intracellular protein localization (biological process, GO:0008104)
- MGG_00153: involved in, ISS
- MGG_02875: involved in, ISS

intracellular protein transport (biological process, GO:0006886)
- MGG_02923: involved in, ISS
- VPS35: involved in, ISS
- MGG_07913: involved in, ISS
- MGG_17698: involved in, ISS
- MGG_06025: involved in, ISS
- MGG_00708: involved in, ISS
- MGG_03235: involved in, ISS

killing of cells of another organism (biological process, GO:0031640)
- LAE1 (Secondary metabolism regulator LAE1): involved in, IC PMID:28820236

linoleic acid metabolic process (biological process, GO:0043651)
- MGG_08499: involved in, IC PMID:26264916

lipid metabolic process (biological process, GO:0006629)
- MGG_07613 (Acetyl-CoA carboxylase): involved in, RCA
- MGG_08257 (Very long-chain fatty acid transport protein): involved in, RCA
- MGG_03690 (Cholinephosphotransferase 1): involved in, RCA
- MGG_07337 (SCP2 domain-containing protein): involved in, RCA
- MGG_03569 (Delta 8-(E)-sphingolipid desaturase): involved in, RCA
- MGG_01925: involved in, RCA

mRNA catabolic process (biological process, GO:0006402)
- MGG_00632: involved in, ISS

mRNA cis splicing, via spliceosome (biological process, GO:0045292)
- CWC2: involved in, ISS

mRNA metabolic process (biological process, GO:0016071)
- MGG_06082 (ATP synthase epsilon subunit C-terminal domain-containing protein): involved in, ISS
- MGG_06134 (Nuclear control of ATPase protein 2): involved in, ISS

mRNA splice site recognition (biological process, GO:0006376)
- MGG_03758: involved in, ISS

mRNA splicing, via spliceosome (biological process, GO:0000398)
- MGG_03636 (Pre-mRNA-splicing factor 38): involved in, ISS
- MGG_01095: involved in, ISS
- MGG_12308 (Splicing factor YJU2): involved in, ISS
- MGG_00102 (Cell cycle control protein cwf19): involved in, ISS

macroautophagy (biological process, GO:0016236)
- MGG_11279 (SAC domain-containing protein): involved in, ISS

mannosyl-inositol phosphorylceramide metabolic process (biological process, GO:0006675)
- MGG_13744: involved in, ISS

mating type determination (biological process, GO:0007531)
- MGG_02978 (HMG box domain-containing protein): involved in, IDA PMID:11607299

maturation of SSU-rRNA (biological process, GO:0030490)
- MGG_03270: involved in, ISS
- MGG_07915 (Nucleolar protein 56): involved in, ISS
- UTP10: involved in, ISS

meiotic chromosome segregation (biological process, GO:0045132)
- MGG_10785 (DUF1989 domain-containing protein): involved in, ISS
- MGG_01675 (Uncharacterized protein): involved in, ISS
- CSM3 (Chromosome segregation in meiosis protein 3): involved in, RCA PMID:15846337

melanin biosynthetic process (biological process, GO:0042438)
- SDH1: involved in, RCA
- MGG_07216 (Ketoreductase domain-containing protein): involved in, RCA

metaphase/anaphase transition of mitotic cell cycle (biological process, GO:0007091)
- STS1: involved in, ISS

mitochondria-nucleus signaling pathway (biological process, GO:0031930)
- MGG_07284: involved in, ISS

mitochondrion organization (biological process, GO:0007005)
- MDM34 (Mitochondrial distribution and morphology protein 34): involved in, ISS
- MMM1 (Maintenance of mitochondrial morphology protein 1): involved in, ISS
- GET1: involved in, ISS

mitotic chromosome condensation (biological process, GO:0007076)
- MGG_08841 (Nuclear condensin complex subunit 3 C-terminal domain-containing protein): involved in, ISS

mitotic spindle organization (biological process, GO:0007052)
- STS1: involved in, ISS

negative regulation of gluconeogenesis (biological process, GO:0045721)
- FYV10 (Protein FYV10): involved in, ISS

negative regulation of proteolysis (biological process, GO:0045861)
- MGG_06004 (Prohibitin): involved in, ISS
- MGG_09886 (Prohibitin): involved in, ISS

negative regulation of transcription by RNA polymerase II (biological process, GO:0000122)
- MGG_00632: involved in, ISS

nuclear envelope organization (biological process, GO:0006998)
- MGG_01311: involved in, ISS

nuclear export (biological process, GO:0051168)
- SSB1: involved in, IMP PMID:30776962

nucleocytoplasmic transport (biological process, GO:0006913)
- MGG_01311: involved in, ISS

nucleotide metabolic process (biological process, GO:0009117)
- MGG_00872: involved in, ISS

nucleus organization (biological process, GO:0006997)
- MGG_01311: involved in, ISS

oligopeptide transport (biological process, GO:0006857)
- MGG_10200: involved in, ISS
- MGG_01452: involved in, ISS

peptide catabolic process (biological process, GO:0043171)
- MGG_09481: involved in, ISS

phosphate ion transport (biological process, GO:0006817)
- MGG_06209 (Inorganic phosphate transporter PHO88): involved in, ISS

phosphatidylinositol-mediated signaling (biological process, GO:0048015)
- MGG_01047: involved in, ISS

phospholipid biosynthetic process (biological process, GO:0008654)
- MGG_01311: involved in, ISS

phospholipid metabolic process (biological process, GO:0006644)
- MGG_12462: involved in, ISS

phospholipid transport (biological process, GO:0015914)
- SFH5: involved in, ISS

positive regulation of RNA splicing (biological process, GO:0033120)
- CWC2: involved in, ISS

positive regulation of appressorium formation (biological process, GO:0075018)
- MKK2: involved in, IMP PMID:28799700; involved in, IMP PMID:15749760
- MST7: involved in, IMP PMID:15749760
- PMK1: involved in, IDA PMID:29567712; involved in, IMP PMID:8946911

positive regulation of bipolar cell growth (biological process, GO:0051518)
- MGG_02875: involved in, ISS

positive regulation of cell cycle (biological process, GO:0045787)
- CWC2: involved in, ISS

positive regulation of conidium formation (biological process, GO:0075307)
- ATG1: involved in, IMP PMID:17416896

positive regulation of conjugation with cellular fusion (biological process, GO:0031139)
- MGG_06564 (cAMP-independent regulatory protein pac2): involved in, ISS

positive regulation of macroautophagy (biological process, GO:0016239)
- ATG8: involved in, IMP PMID:16645096

positive regulation of secondary metabolite biosynthetic process (biological process, GO:1900378)
- LAE1: involved in, IMP PMID:28820236

post-translational protein targeting to endoplasmic reticulum membrane (biological process, GO:0006620)
- MGG_04412 (Translocation protein sec66): involved in, ISS

proteasome assembly (biological process, GO:0043248)
- MGG_04147: involved in, ISS

proteasome localization (biological process, GO:0031144)
- STS1: involved in, ISS

proteasome-mediated ubiquitin-dependent protein catabolic process (biological process, GO:0043161)
- FYV10: involved in, ISS
- MGG_08745: involved in, ISS
- STS1: involved in, ISS

protein farnesylation (biological process, GO:0018343)
- RAM1: involved in, IMP PMID:31250536

protein folding (biological process, GO:0006457)
- MGG_00814: involved in, ISS
- MGG_06004: involved in, ISS
- MGG_03122: involved in, ISS
- MGG_09886: involved in, ISS

protein histidyl modification to diphthamide (biological process, GO:0017183)
- MGG_12288 (2-(3-amino-3-carboxypropyl)histidine synthase subunit 2): involved in, ISS
- CBR1: involved in, ISS

protein import into mitochondrial matrix (biological process, GO:0030150)
- MGG_07730: involved in, ISS

protein import into peroxisome matrix (biological process, GO:0016558)
- PEX33 (Peroxisomal membrane protein PEX33): involved in, IMP PMID:27571711

protein import into peroxisome matrix, docking (biological process, GO:0016560)
- PEX33: involved in, IDA PMID:30905264
- PEX13 (Peroxisomal membrane protein PEX13): involved in, IMP PMID:30905264
- PEX14 (Peroxisomal membrane protein PEX14): involved in, IMP PMID:30905264

protein import into peroxisome membrane (biological process, GO:0045046)
- PEX19 (Peroxisomal membrane protein import receptor PEX19): involved in, IMP PMID:27571711

protein maturation (biological process, GO:0051604)
- YAE1 (Protein YAE1): involved in, ISS

protein modification process (biological process, GO:0036211)
- ATG7 (Ubiquitin-like modifier-activating enzyme ATG7): involved in, RCA

protein targeting to membrane (biological process, GO:0006612)
- MGG_08868 (Vacuolar protein sorting-associated protein 28): involved in, ISS

protein targeting to peroxisome (biological process, GO:0006625)
- PEX19: involved in, IMP PMID:27571711
- PEX5 (Peroxisomal targeting signal receptor): involved in, IMP PMID:23405169
- PEX7 (Peroxisomal targeting signal 2 receptor): involved in, IMP PMID:22194815; involved in, IMP PMID:23405169

protein targeting to vacuole (biological process, GO:0006623)
- MGG_08868: involved in, ISS
- MGG_07913: involved in, ISS
- MGG_00839 (Vacuolar protein sorting-associated protein 74): involved in, ISS

protein transport (biological process, GO:0015031)
- MGG_10200: involved in, ISS

protein ubiquitination (biological process, GO:0016567)
- MGG_01045: involved in, ISS

protein-containing complex assembly (biological process, GO:0065003)
- MGG_10116: involved in, ISS
- MGG_02657: involved in, ISS

proteolysis (biological process, GO:0006508)
- MGG_09032 (Aspergillopepsin-2): involved in, RCA
- PRB1 (Subtilisin-like proteinase PRB1): involved in, RCA
- MGG_14872 (Calpain catalytic domain-containing protein): involved in, RCA
- MGG_09246 (Peptidase S8/S53 domain-containing protein): involved in, RCA
- MGG_08526 (Calpain catalytic domain-containing protein): involved in, RCA
- MGG_09716 (Carboxypeptidase M14A): involved in, RCA
- MGG_09351 (Peptidase A1 domain-containing protein): involved in, RCA

proton motive force-driven ATP synthesis (biological process, GO:0015986)
- MGG_04135: involved in, ISS

proton motive force-driven mitochondrial ATP synthesis (biological process, GO:0042776)
- MGG_06134: involved in, ISS

pyruvate metabolic process (biological process, GO:0006090)
- MGG_10569: involved in, ISS

rRNA modification (biological process, GO:0000154)
- MGG_07915: involved in, ISS

rRNA processing (biological process, GO:0006364)
- MGG_16744 (U3 small nucleolar RNA-associated protein 21): involved in, ISS
- MGG_07008: involved in, ISS
- MGG_05662 (Ribosome maturation protein SDO1): involved in, ISS
- MGG_07915: involved in, ISS
- MGG_01087: involved in, ISS

regulation of DNA-templated transcription (biological process, GO:0006355)
- MGG_03288 (BZIP domain-containing protein): involved in, RCA
- MGG_06916: involved in, ISS
- MGG_01490 (DJ-1/PfpI domain-containing protein): involved in, RCA
- MGG_06539 (Semialdehyde dehydrogenase NAD-binding domain-containing protein): involved in, RCA
- MGG_09276 (Zn(2)-C6 fungal-type domain-containing protein): involved in, RCA
- MGG_09031 (Transcriptional regulator): involved in, RCA
- MGG_06832 (Zn(2)-C6 fungal-type domain-containing protein): involved in, RCA

regulation of cell cycle (biological process, GO:0051726)
- MGG_03026: involved in, IMP PMID:16645096

regulation of cell growth (biological process, GO:0001558)
- MGG_07284: involved in, ISS

regulation of conjugation with cellular fusion (biological process, GO:0031137)
- MGG_00632: involved in, ISS

regulation of glycogen biosynthetic process (biological process, GO:0005979)
- MGG_02088: involved in, ISS

regulation of glycogen catabolic process (biological process, GO:0005981)
- MGG_02088: involved in, ISS

regulation of mitotic cell cycle (biological process, GO:0007346)
- MGG_06669 (CS domain-containing protein): involved in, ISS
- MGG_00369 (Cell division cycle protein 123): involved in, ISS

regulation of transcription by RNA polymerase II (biological process, GO:0006357)
- MGG_12920: involved in, ISS
- MGG_06043: involved in, ISS

response to heat (biological process, GO:0009408)
- MGG_00153: involved in, ISS

retrograde transport, endosome to Golgi (biological process, GO:0042147)
- VPS35: involved in, ISS

retrograde vesicle-mediated transport, Golgi to endoplasmic reticulum (biological process, GO:0006890)
- GET1: involved in, ISS

riboflavin biosynthetic process (biological process, GO:0009231)
- MGG_04586: involved in, ISS

ribosomal large subunit assembly (biological process, GO:0000027)
- MGG_00087: involved in, ISS
- MGG_01078: involved in, ISS
- MGG_06346 (CCAAT-binding factor domain-containing protein): involved in, ISS

ribosomal large subunit biogenesis (biological process, GO:0042273)
- MGG_17694 (Protein MAK16): involved in, ISS

ribosomal subunit export from nucleus (biological process, GO:0000054)
- MGG_08867 (Nucleolar complex protein 2): involved in, ISS

ribosome assembly (biological process, GO:0042255)
- MGG_08867: involved in, ISS
- MGG_03291: involved in, ISS

ribosome biogenesis (biological process, GO:0042254)
- MGG_03270: involved in, ISS
- MGG_12288: involved in, ISS
- MGG_07008: involved in, ISS
- MGG_17694: involved in, ISS
- MGG_08867: involved in, ISS
- MGG_05721 (SAM-dependent MTase RsmB/NOP-type domain-containing protein): involved in, ISS
- MGG_07915: involved in, ISS
- MGG_01078: involved in, ISS
- EFM4: involved in, ISS
- MGG_06346: involved in, ISS
- MGG_07524: involved in, ISS
- UTP10: involved in, ISS
- MGG_01087: involved in, ISS

secondary metabolic process (biological process, GO:0019748)
- MGG_04911 (Cytochrome P450 3A5): involved in, RCA
- MGG_04775 (Fatty acid synthase S-acetyltransferase): involved in, RCA
- MGG_01391: involved in, RCA
- MGG_03397 (Serine hydrolase domain-containing protein): involved in, RCA
- MGG_06585 (NAD-dependent epimerase/dehydratase domain-containing protein): involved in, RCA
- MGG_04335 (Integral membrane protein TmpA): involved in, RCA

septin ring assembly (biological process, GO:0000921)
- PMK1: involved in, IMP PMID:29567712

septum digestion after cytokinesis (biological process, GO:0000920)
- MGG_03235: involved in, ISS

sex differentiation (biological process, GO:0007548)
- MGG_00632: involved in, ISS

signal transduction (biological process, GO:0007165)
- MGG_01150 (C2 domain-containing protein): involved in, RCA
- MGG_05214 (Rhodopsin domain-containing protein): involved in, RCA
- MGG_07284: involved in, ISS
- MGG_09570 (CFEM domain-containing protein): involved in, RCA
- MGG_06937: involved in, ISS
- MGG_06035 (peptidylprolyl isomerase): involved in, RCA
- MGG_02878 (FHA domain-containing protein): involved in, ISS
- MGG_05353 (Rhodopsin domain-containing protein): involved in, RCA
- MGG_08732 (Interferon-induced GTP-binding protein Mx): involved in, RCA
- MGG_02692 (Rhodopsin domain-containing protein): involved in, RCA
- MGG_05804 (Phospholipase): involved in, RCA
- MGG_12462: involved in, ISS
- MGG_10571 (Rhodopsin domain-containing protein): involved in, RCA
- MGG_01041 (PAS domain-containing protein): involved in, RCA
- MGG_06700: involved in, ISS
- MGG_09210 (Protein SSH4): involved in, ISS
- MGG_12709: involved in, ISS
- MGG_05871 (CFEM domain-containing protein): involved in, RCA
- MGG_16964 (Uncharacterized protein): involved in, RCA
- MGG_01045: involved in, ISS
- MGG_09947 (Tricalbin-1): involved in, RCA
- MGG_01367 (Secretory phospholipase A2): involved in, RCA

sno(s)RNA metabolic process (biological process, GO:0016074)
- MGG_10116: involved in, ISS

sphingolipid biosynthetic process (biological process, GO:0030148)
- MGG_13744: involved in, ISS

spliceosomal snRNP assembly (biological process, GO:0000387)
- CWC2: involved in, ISS

spore germination (biological process, GO:0009847)
- ATG1: involved in, IMP PMID:17416896

symbiont-mediated cell-to-cell migration by invasive hypha (biological process, GO:0140649)
- PMK1: involved in, IMP (occurs in host cell plasmodesma) PMID:29567712

tRNA modification (biological process, GO:0006400)
- MGG_13006: involved in, ISS

tRNA processing (biological process, GO:0008033)
- MGG_10820: involved in, ISS

tRNA wobble base 5-methoxycarbonylmethyl-2-thiouridinylation (biological process, GO:0002926)
- CBR1: involved in, ISS

telomere maintenance (biological process, GO:0000723)
- MGG_08868: involved in, ISS
- MMM1: involved in, ISS

transcription by RNA polymerase II (biological process, GO:0006366)
- MGG_03321: involved in, ISS

transcription elongation by RNA polymerase II (biological process, GO:0006368)
- MGG_06916: involved in, ISS

translation (biological process, GO:0006412)
- MGG_04612 (60S ribosomal protein L8): involved in, RCA
- RSM25: involved in, ISS
- MGG_01113: involved in, ISS
- MGG_05449 (60S ribosomal protein L16): involved in, RCA
- MGG_07048 (Large ribosomal subunit protein uL18 C-terminal eukaryotes domain-containing protein): involved in, RCA
- MGG_10680 (40S ribosomal protein S24): involved in, RCA
- MGG_04921 (60S ribosomal protein L23): involved in, RCA
- MGG_03193 (Large ribosomal subunit protein uL3): involved in, RCA
- MGG_03727 (50S ribosomal protein L31e): involved in, RCA
- MGG_06479 (40S ribosomal protein S22): involved in, RCA
- MGG_04455 (60S ribosomal protein L35): involved in, RCA
- MGG_05716 (Small secreted protein): involved in, RCA
- MGG_06269 (60S ribosomal protein L2): involved in, RCA
- MGG_06721 (Large ribosomal subunit protein uL15): involved in, RCA
- MGG_06952 (Ribosomal protein L38e): involved in, RCA
- MGG_08906: involved in, ISS
- MGG_05296 (60S ribosomal protein L34-B): involved in, RCA
